# BL5834 (KIAA1524)

Organism: Homo sapiens
Source: Harmonizome dataset NURSA Protein Complexes
Set type: protein complex
Association: protein-protein complex associations by identification of protein in complex recovered using IP-MS
Measurement: protein complex by immuno-precipitation followed by mass spectrometry

Genes (47):
ABCC1, CEP83, CIP2A, DDX39A, EEF1A2, EEF1G, ESPN, FAM181B, GTF2I, GTF2IRD2B, H2BC10, HNRNPA0, HNRNPK, HNRNPU, HSP90AA1, HSP90AB1, HSPA1B, HSPA2, HSPA5, HSPA6, HSPA8, LMNA, MAD1L1, MAGEL2, NFKB2,
NUCLEOLIN, NVL, PHGDH, RBBP7, SEPTIN10, SEPTIN2, SEPTIN8, SEPTIN9, SF3B3, SNX16, TOP2A, TP53BP1, TRPS1, TUBA1C, TUBA3E, TUBB, TUBB2A, TUBB4B, TUBB6, UBA52, VSIG8, WDHD1
